Relations of Homo sapiens PIGW in curated interaction databases, through Pathway Commons

PIGW interacts with AQP3 (BioGRID) [PMID 33961781]; ATP2A1 (BioGRID) [PMID 33961781]; AVPR2 (BioGRID) [PMID 33961781]; CACNG6 (BioGRID) [PMID 33961781]; CRELD1 (BioGRID) [PMID 33961781]; GAL3ST1 (IntAct/BioGRID) [PMID 28514442, 33961781]; IPPK (IntAct/BioGRID) [PMID 28514442, 33961781]; LPAR1 (BioGRID) [PMID 33961781]; PBXIP1 (BioGRID) [PMID 33961781]; RNF123 (BioGRID) [PMID 29676528]; RPN1 (BioGRID) [PMID 34079125]; SCN4A (BioGRID) [PMID 33961781]; SLC22A4 (BioGRID) [PMID 33961781]; SLC22A9 (IntAct/BioGRID) [PMID 28514442, 33961781]; SLC2A12 (IntAct/BioGRID) [PMID 28514442, 33961781]; SLC39A4 (IntAct/BioGRID) [PMID 26186194, 28514442, 33961781]; SLC7A1 (IntAct/BioGRID) [PMID 28514442, 33961781]; SPPL2B (IntAct/BioGRID) [PMID 28514442, 33961781]; TNIP2 (BioGRID) [PMID 27609421]; TOP3B (BioGRID) [PMID 35748872]; TSPAN15 (BioGRID) [PMID 33961781]; TTYH1 (BioGRID) [PMID 33961781]; WLS (IntAct) [PMID 28734904, 31286866]; YIPF3 (IntAct/BioGRID) [PMID 28514442, 33961781].